Organism: Homo sapiens
Source: miEAA, NPInter mature

microRNAs (1):
hsa-miR-106a-3p

microRNA set: CTC-338M12.3
